Signature: StemCell_Singleton08_40genes
Species: Homo sapiens
Database: GeneSigDB
Description: Table 1. Selected genes that are differentially expressed between In(Lu) and control cells Differentially expressed genes are grouped according to gene ontology terms showing enrichment. Separate values are shown for fold differences in expression (In(Lu) value divided by control value) in cells at day 6 and at day 11. Genes showing higher expression in In(Lu) cells than in controls have positive values; genes showing lower expression in In(Lu) cells than in controls have negative values. Average values have been taken for genes that are represented more than once on the arrays.
Tissue: Stem Cell
Study organism: Human
Platform: affy_U133A
Source paper: PMID 18487511, Table11

Genes (36):
- TPSAB1 (tryptase alpha/beta 1)
- ERMAP (erythroblast membrane associated protein (Scianna blood group))
- ANK1 (ankyrin 1)
- EPOR (erythropoietin receptor)
- NFE2 (nuclear factor, erythroid 2)
- CD44 (CD44 molecule (IN blood group))
- ALAS2 (5'-aminolevulinate synthase 2)
- BCAM (basal cell adhesion molecule (Lutheran blood group))
- NCF4 (neutrophil cytosolic factor 4)
- PRG3 (proteoglycan 3, pro eosinophil major basic protein 2)
- MPO (myeloperoxidase)
- EPB42 (erythrocyte membrane protein band 4.2)
- IL4R (interleukin 4 receptor)
- HLA-A (major histocompatibility complex, class I, A)
- ALAD (aminolevulinate dehydratase)
- TMOD1 (tropomodulin 1)
- HLA-DRB4 (major histocompatibility complex, class II, DR beta 4)
- ARG1 (arginase 1)
- HLA-DRA (major histocompatibility complex, class II, DR alpha)
- HBE1 (hemoglobin subunit epsilon 1)
- ART4 (ADP-ribosyltransferase 4 (inactive) (Dombrock blood group))
- UROD (uroporphyrinogen decarboxylase)
- AHSP (alpha hemoglobin stabilizing protein)
- TPSB2 (tryptase beta 2)
- PKLR (pyruvate kinase L/R)
- ACKR1 (atypical chemokine receptor 1 (Duffy blood group))
- AQP1 (aquaporin 1 (Colton blood group))
- SLC4A1 (solute carrier family 4 member 1 (Diego blood group))
- HLA-DRB1 (major histocompatibility complex, class II, DR beta 1)
- RNASE2 (ribonuclease A family member 2)
- HLA-DPB1 (major histocompatibility complex, class II, DP beta 1)
- GYPA (glycophorin A (MNS blood group))
- HLA-G (major histocompatibility complex, class I, G)
- BSG (basigin (Ok blood group))
- HLA-B (major histocompatibility complex, class I, B)
- FCER1A (Fc epsilon receptor Ia)
